Organism: Xenopus tropicalis
Source: Gene Ontology annotations
Aspect: biological process
Evidence codes: IBA biological aspect of ancestor

Genes annotated directly (1):
- spast (spastin): involved in, IBA

Further genes annotated to more specific terms (2):
kifbp, sptbn4

GO term: central nervous system neuron axonogenesis
Generation of a long process from a neuron whose cell body resides in the central nervous system. The process carries efferent (outgoing) action potentials from the cell body towards target cells.
Identifier: GO:0021955
Parent terms: is a axonogenesis; part of central nervous system neuron development
Child terms with annotated genes: central nervous system projection neuron axonogenesis (2)
